Gene set: hsa-miR-518a-3p
Species: Homo sapiens
Database: Harmonizome dataset TargetScan Predicted Nonconserved microRNA Targets
Link: http://www.targetscan.org/cgi-bin/targetscan/vert_70/targetscan.cgi?mirg=hsa-miR-518a-3p
Set type: microRNA
Association: target gene-microRNA associations predicted using nonconserved miRNA seed sequences
Measurement: association by computational motif search

Genes (44):
- MYO10 (myosin X)
- ZC3H12B (zinc finger CCCH-type containing 12B)
- RPS9 (ribosomal protein S9)
- MDM2 (MDM2 proto-oncogene)
- QKI (QKI, KH domain containing RNA binding)
- SLCO4C1 (solute carrier organic anion transporter family member 4C1)
- FBXO3 (F-box protein 3)
- FRMD6 (FERM domain containing 6)
- PRDX6 (peroxiredoxin 6)
- ZNF185 (zinc finger protein 185 with LIM domain)
- PSME3 (proteasome activator subunit 3)
- C5orf15 (chromosome 5 open reading frame 15)
- LINC02915 (long independently transcribed non-coding RNA 2915)
- WWP2 (WW domain containing E3 ubiquitin protein ligase 2)
- YIPF4 (Yip1 domain family member 4)
- LPIN1 (lipin 1)
- C1QTNF2 (C1q and TNF related 2)
- COXFA4 (cytochrome c oxidase associated subunit FA4)
- FOXRED2 (FAD dependent oxidoreductase domain containing 2)
- TOLLIP (toll interacting protein)
- CCDC69 (coiled-coil domain containing 69)
- RAB19 (RAB19, member RAS oncogene family)
- OPA1 (OPA1 mitochondrial dynamin like GTPase)
- PARP11 (poly(ADP-ribose) polymerase family member 11)
- SLC25A42 (solute carrier family 25 member 42)
- SAMD12 (sterile alpha motif domain containing 12)
- CCN4 (cellular communication network factor 4)
- ARHGEF37 (Rho guanine nucleotide exchange factor 37)
- CEP20 (centrosomal protein 20)
- HNRNPUL1 (heterogeneous nuclear ribonucleoprotein U like 1)
- PLEKHH2 (pleckstrin homology, MyTH4 and FERM domain containing H2)
- CXADR (CXADR cell adhesion molecule)
- PDK3 (pyruvate dehydrogenase kinase 3)
- RBBP8 (RB binding protein 8, endonuclease)
- TMEM71 (transmembrane protein 71)
- ETV1 (ETS variant transcription factor 1)
- ARHGAP23 (Rho GTPase activating protein 23)
- LAPTM4B (lysosomal protein transmembrane 4 beta)
- DPH3 (diphthamide biosynthesis 3)
- DNMT3A (DNA methyltransferase 3 alpha)
- DAP (death associated protein)
- CFAP410 (cilia and flagella associated protein 410)
- YIF1B (Yip1 interacting factor homolog B, membrane trafficking protein)
- LTAP1 (lipid transport auxiliary protein 1)
